Organism: Homo sapiens
Source: DisGeNET, all sources
Class: Finding

Score 0.3 or more (5):
- ATP7A (ATPase copper transporting alpha)
- GDNF (glial cell derived neurotrophic factor)
- PITX3 (paired like homeodomain 3)
- ALDH5A1 (aldehyde dehydrogenase 5 family member A1)
- CNDP1 (carnosine dipeptidase 1)

Score 0.1 to 0.3 (1):
- TP73 (tumor protein p73)

Disease: Focal Neurologic Deficits
UMLS: C0746857
